Organism: Aspergillus nidulans FGSC A4
Source: Gene Ontology annotations
Aspect: biological process
Evidence codes: IBA biological aspect of ancestor; IEA electronic annotation

Genes annotated directly (5):
- ANIA_01342 (alanine--glyoxylate transaminase): involved in, IBA; IEA
- ANIA_03058: involved in, IBA; IEA
- ANIA_05426 (threonine aldolase family protein): involved in, IBA
- ANIA_07564 (threonine aldolase GLY1): involved in, IBA
- ANIA_10745 (serine hydroxymethyltransferase): involved in, IBA; IEA

GO term: glycine biosynthetic process
The chemical reactions and pathways resulting in the formation of glycine, aminoethanoic acid.
Identifier: GO:0006545
Synonyms: glycine anabolism; glycine biosynthesis; glycine formation; glycine synthesis
Parent terms: is a glycine metabolic process; is a serine family amino acid biosynthetic process; is a proteinogenic amino acid biosynthetic process
